Organism: Homo sapiens
Source: GTRD 20.06 (part 2 of 4)
Method: at least one ChIP-seq meta-cluster of the factor in the promoter, -1000 to +100 bp from the transcription start site

Bound genes, continued:
ENSG00000167807, ENSG00000169084, ENSG00000169093, ENSG00000170919, ENSG00000174840, ENSG00000176222, ENSG00000176700, ENSG00000176752, ENSG00000176933, ENSG00000177337, ENSG00000178636, ENSG00000180189, ENSG00000180385, ENSG00000181222, ENSG00000181355, ENSG00000184220, ENSG00000185168, ENSG00000186184, ENSG00000186301, ENSG00000186448, ENSG00000187534, ENSG00000188002, ENSG00000188185, ENSG00000196205, ENSG00000196295,
ENSG00000196605, ENSG00000196826, ENSG00000196951, ENSG00000197099, ENSG00000197536, ENSG00000197912, ENSG00000197943, ENSG00000198211, ENSG00000198948, ENSG00000200084, ENSG00000201533, ENSG00000203363, ENSG00000203441, ENSG00000203497, ENSG00000203546, ENSG00000203709, ENSG00000203761, ENSG00000204055, ENSG00000204060, ENSG00000204188, ENSG00000204365, ENSG00000204685, ENSG00000205464, ENSG00000205534, ENSG00000205622,
ENSG00000206828, ENSG00000212127, ENSG00000213060, ENSG00000213160, ENSG00000213297, ENSG00000213560, ENSG00000213740, ENSG00000213786, ENSG00000213888, ENSG00000213904, ENSG00000213946, ENSG00000214106, ENSG00000214265, ENSG00000214347, ENSG00000214439, ENSG00000214546, ENSG00000214646, ENSG00000214796, ENSG00000214900, ENSG00000215067, ENSG00000215154, ENSG00000215447, ENSG00000215464, ENSG00000215483, ENSG00000215838,
ENSG00000215878, ENSG00000216775, ENSG00000217404, ENSG00000217643, ENSG00000217801, ENSG00000217862, ENSG00000218180, ENSG00000218483, ENSG00000220412, ENSG00000220804, ENSG00000221031, ENSG00000221990, ENSG00000223473, ENSG00000223475, ENSG00000223508, ENSG00000223635, ENSG00000223653, ENSG00000223725, ENSG00000223734, ENSG00000223741, ENSG00000223745, ENSG00000223768, ENSG00000223782, ENSG00000223797, ENSG00000223813,
ENSG00000223841, ENSG00000223884, ENSG00000223935, ENSG00000224032, ENSG00000224063, ENSG00000224086, ENSG00000224157, ENSG00000224277, ENSG00000224311, ENSG00000224322, ENSG00000224358, ENSG00000224441, ENSG00000224467, ENSG00000224505, ENSG00000224579, ENSG00000224616, ENSG00000224669, ENSG00000224897, ENSG00000224916, ENSG00000224988, ENSG00000225138, ENSG00000225264, ENSG00000225302, ENSG00000225446, ENSG00000225727,
ENSG00000225760, ENSG00000225806, ENSG00000225880, ENSG00000225981, ENSG00000226024, ENSG00000226036, ENSG00000226040, ENSG00000226200, ENSG00000226314, ENSG00000226419, ENSG00000226465, ENSG00000226580, ENSG00000226803, ENSG00000226853, ENSG00000226864, ENSG00000226912, ENSG00000227014, ENSG00000227036, ENSG00000227038, ENSG00000227540, ENSG00000227543, ENSG00000227589, ENSG00000227671, ENSG00000227706, ENSG00000227775,
ENSG00000227813, ENSG00000227959, ENSG00000228043, ENSG00000228144, ENSG00000228175, ENSG00000228242, ENSG00000228265, ENSG00000228274, ENSG00000228288, ENSG00000228293, ENSG00000228327, ENSG00000228350, ENSG00000228393, ENSG00000228485, ENSG00000228506, ENSG00000228512, ENSG00000228589, ENSG00000228700, ENSG00000228782, ENSG00000228791, ENSG00000228801, ENSG00000228835, ENSG00000228903, ENSG00000228917, ENSG00000229016,
ENSG00000229167, ENSG00000229299, ENSG00000229303, ENSG00000229388, ENSG00000229539, ENSG00000229582, ENSG00000229666, ENSG00000229715, ENSG00000229766, ENSG00000229862, ENSG00000229931, ENSG00000229947, ENSG00000230084, ENSG00000230185, ENSG00000230258, ENSG00000230310, ENSG00000230438, ENSG00000230530, ENSG00000230555, ENSG00000230595, ENSG00000230641, ENSG00000230647, ENSG00000230658, ENSG00000230695, ENSG00000230729,
ENSG00000230832, ENSG00000230952, ENSG00000230955, ENSG00000231154, ENSG00000231160, ENSG00000231170, ENSG00000231188, ENSG00000231294, ENSG00000231304, ENSG00000231650, ENSG00000231747, ENSG00000231770, ENSG00000231840, ENSG00000231856, ENSG00000231881, ENSG00000231909, ENSG00000231978, ENSG00000232022, ENSG00000232065, ENSG00000232098, ENSG00000232104, ENSG00000232298, ENSG00000232412, ENSG00000232445, ENSG00000232807,
ENSG00000232909, ENSG00000232947, ENSG00000233038, ENSG00000233058, ENSG00000233098, ENSG00000233203, ENSG00000233236, ENSG00000233396, ENSG00000233483, ENSG00000233509, ENSG00000233720, ENSG00000233766, ENSG00000233780, ENSG00000233797, ENSG00000233825, ENSG00000233871, ENSG00000233902, ENSG00000233937, ENSG00000234142, ENSG00000234233, ENSG00000234261, ENSG00000234350, ENSG00000234352, ENSG00000234509, ENSG00000234678,
ENSG00000234690, ENSG00000234816, ENSG00000234927, ENSG00000234928, ENSG00000235035, ENSG00000235042, ENSG00000235084, ENSG00000235214, ENSG00000235280, ENSG00000235494, ENSG00000235497, ENSG00000235501, ENSG00000235513, ENSG00000235945, ENSG00000236021, ENSG00000236107, ENSG00000236153, ENSG00000236200, ENSG00000236269, ENSG00000236352, ENSG00000236514, ENSG00000236519, ENSG00000236591, ENSG00000236677, ENSG00000236710,
ENSG00000236712, ENSG00000236848, ENSG00000237054, ENSG00000237074, ENSG00000237137, ENSG00000237139, ENSG00000237234, ENSG00000237298, ENSG00000237301, ENSG00000237352, ENSG00000237525, ENSG00000237529, ENSG00000237643, ENSG00000237753, ENSG00000237945, ENSG00000237947, ENSG00000237953, ENSG00000238045, ENSG00000238058, ENSG00000238123, ENSG00000238199, ENSG00000238220, ENSG00000238290, ENSG00000239210, ENSG00000239351,
ENSG00000239445, ENSG00000239523, ENSG00000239626, ENSG00000239899, ENSG00000239944, ENSG00000239969, ENSG00000239985, ENSG00000239995, ENSG00000240050, ENSG00000240063, ENSG00000240429, ENSG00000240790, ENSG00000240992, ENSG00000241057, ENSG00000241621, ENSG00000242073, ENSG00000242242, ENSG00000242337, ENSG00000242797, ENSG00000243280, ENSG00000243479, ENSG00000244036, ENSG00000244167, ENSG00000244255, ENSG00000244300,
ENSG00000244627, ENSG00000244879, ENSG00000245059, ENSG00000245112, ENSG00000245322, ENSG00000245694, ENSG00000245750, ENSG00000245904, ENSG00000245910, ENSG00000245958, ENSG00000246250, ENSG00000246334, ENSG00000246560, ENSG00000246889, ENSG00000246982, ENSG00000247199, ENSG00000247324, ENSG00000247735, ENSG00000247844, ENSG00000248015, ENSG00000248121, ENSG00000248235, ENSG00000248278, ENSG00000248458, ENSG00000248538,
ENSG00000248740, ENSG00000248925, ENSG00000249085, ENSG00000249141, ENSG00000249262, ENSG00000249406, ENSG00000249494, ENSG00000249572, ENSG00000249650, ENSG00000249673, ENSG00000249740, ENSG00000249898, ENSG00000250061, ENSG00000250129, ENSG00000250222, ENSG00000250299, ENSG00000250349, ENSG00000250362, ENSG00000250496, ENSG00000250600, ENSG00000250603, ENSG00000250644, ENSG00000250770, ENSG00000250815, ENSG00000250906,
ENSG00000250938, ENSG00000251003, ENSG00000251131, ENSG00000251151, ENSG00000251164, ENSG00000251298, ENSG00000251396, ENSG00000251484, ENSG00000251513, ENSG00000251569, ENSG00000252200, ENSG00000252211, ENSG00000253047, ENSG00000253102, ENSG00000253196, ENSG00000253232, ENSG00000253320, ENSG00000253374, ENSG00000253394, ENSG00000253552, ENSG00000253582, ENSG00000253603, ENSG00000253618, ENSG00000253633, ENSG00000253666,
ENSG00000253669, ENSG00000253691, ENSG00000253720, ENSG00000253819, ENSG00000253852, ENSG00000253981, ENSG00000254027, ENSG00000254067, ENSG00000254233, ENSG00000254433, ENSG00000254635, ENSG00000254638, ENSG00000254678, ENSG00000254680, ENSG00000254692, ENSG00000254732, ENSG00000254762, ENSG00000254829, ENSG00000254854, ENSG00000254893, ENSG00000254929, ENSG00000254979, ENSG00000255050, ENSG00000255054, ENSG00000255073,
ENSG00000255104, ENSG00000255121, ENSG00000255136, ENSG00000255139, ENSG00000255144, ENSG00000255182, ENSG00000255198, ENSG00000255234, ENSG00000255236, ENSG00000255254, ENSG00000255292, ENSG00000255311, ENSG00000255432, ENSG00000255439, ENSG00000255507, ENSG00000255508, ENSG00000255513, ENSG00000255568, ENSG00000255606, ENSG00000255663, ENSG00000255679, ENSG00000255730, ENSG00000255835, ENSG00000255872, ENSG00000255921,
ENSG00000255992, ENSG00000256028, ENSG00000256030, ENSG00000256035, ENSG00000256100, ENSG00000256159, ENSG00000256206, ENSG00000256292, ENSG00000256353, ENSG00000256377, ENSG00000256407, ENSG00000256464, ENSG00000256514, ENSG00000256594, ENSG00000256632, ENSG00000256646, ENSG00000256742, ENSG00000256825, ENSG00000256826, ENSG00000256861, ENSG00000256950, ENSG00000256966, ENSG00000257052, ENSG00000257097, ENSG00000257126,
ENSG00000257135, ENSG00000257155, ENSG00000257252, ENSG00000257303, ENSG00000257341, ENSG00000257355, ENSG00000257379, ENSG00000257433, ENSG00000257489, ENSG00000257512, ENSG00000257800, ENSG00000257808, ENSG00000257839, ENSG00000257878, ENSG00000257921, ENSG00000258017, ENSG00000258026, ENSG00000258082, ENSG00000258101, ENSG00000258186, ENSG00000258256, ENSG00000258285, ENSG00000258325, ENSG00000258404, ENSG00000258457,
ENSG00000258465, ENSG00000258504, ENSG00000258529, ENSG00000258539, ENSG00000258620, ENSG00000258633, ENSG00000258653, ENSG00000258655, ENSG00000258658, ENSG00000258674, ENSG00000258677, ENSG00000258704, ENSG00000258790, ENSG00000258793, ENSG00000258881, ENSG00000258924, ENSG00000258941, ENSG00000258957, ENSG00000258982, ENSG00000259053, ENSG00000259080, ENSG00000259088, ENSG00000259130, ENSG00000259132, ENSG00000259164,
ENSG00000259238, ENSG00000259275, ENSG00000259319, ENSG00000259347, ENSG00000259349, ENSG00000259409, ENSG00000259424, ENSG00000259467, ENSG00000259522, ENSG00000259577, ENSG00000259579, ENSG00000259595, ENSG00000259641, ENSG00000259687, ENSG00000259702, ENSG00000259709, ENSG00000259738, ENSG00000259753, ENSG00000259784, ENSG00000259788, ENSG00000259826, ENSG00000259827, ENSG00000259943, ENSG00000259984, ENSG00000260000,
ENSG00000260007, ENSG00000260018, ENSG00000260148, ENSG00000260156, ENSG00000260170, ENSG00000260213, ENSG00000260219, ENSG00000260274, ENSG00000260342, ENSG00000260352, ENSG00000260404, ENSG00000260430, ENSG00000260475, ENSG00000260493, ENSG00000260498, ENSG00000260519, ENSG00000260526, ENSG00000260565, ENSG00000260608, ENSG00000260657, ENSG00000260669, ENSG00000260729, ENSG00000260735, ENSG00000260742, ENSG00000260778,
ENSG00000260803, ENSG00000260806, ENSG00000260874, ENSG00000260927, ENSG00000261067, ENSG00000261092, ENSG00000261130, ENSG00000261144, ENSG00000261147, ENSG00000261202, ENSG00000261215, ENSG00000261220, ENSG00000261242, ENSG00000261420, ENSG00000261423, ENSG00000261427, ENSG00000261431, ENSG00000261459, ENSG00000261471, ENSG00000261514, ENSG00000261553, ENSG00000261575, ENSG00000261604, ENSG00000261761, ENSG00000261886,
ENSG00000262001, ENSG00000262099, ENSG00000262304, ENSG00000262481, ENSG00000262587, ENSG00000262633, ENSG00000262651, ENSG00000262660, ENSG00000262879, ENSG00000263020, ENSG00000263063, ENSG00000263212, ENSG00000263293, ENSG00000263307, ENSG00000263585, ENSG00000263627, ENSG00000263648, ENSG00000263809, ENSG00000263884, ENSG00000263934, ENSG00000264057, ENSG00000264187, ENSG00000264296, ENSG00000264300, ENSG00000264538,
ENSG00000264772, ENSG00000264920, ENSG00000265028, ENSG00000265257, ENSG00000265313, ENSG00000265342, ENSG00000265451, ENSG00000265758, ENSG00000265799, ENSG00000265818, ENSG00000266202, ENSG00000266473, ENSG00000266904, ENSG00000266907, ENSG00000266969, ENSG00000266997, ENSG00000267001, ENSG00000267002, ENSG00000267047, ENSG00000267059, ENSG00000267084, ENSG00000267110, ENSG00000267120, ENSG00000267140, ENSG00000267173,
ENSG00000267174, ENSG00000267179, ENSG00000267185, ENSG00000267191, ENSG00000267228, ENSG00000267278, ENSG00000267299, ENSG00000267314, ENSG00000267319, ENSG00000267340, ENSG00000267385, ENSG00000267416, ENSG00000267422, ENSG00000267475, ENSG00000267477, ENSG00000267532, ENSG00000267552, ENSG00000267561, ENSG00000267592, ENSG00000267598, ENSG00000267676, ENSG00000267699, ENSG00000267712, ENSG00000267736, ENSG00000267740,
ENSG00000267750, ENSG00000267751, ENSG00000267852, ENSG00000267905, ENSG00000268061, ENSG00000268107, ENSG00000268133, ENSG00000268163, ENSG00000268186, ENSG00000268230, ENSG00000268266, ENSG00000268400, ENSG00000268643, ENSG00000268758, ENSG00000268790, ENSG00000268858, ENSG00000269054, ENSG00000269107, ENSG00000269110, ENSG00000269303, ENSG00000269388, ENSG00000269403, ENSG00000269476, ENSG00000269516, ENSG00000269533,
ENSG00000269580, ENSG00000269590, ENSG00000269646, ENSG00000269749, ENSG00000269755, ENSG00000269859, ENSG00000269921, ENSG00000269961, ENSG00000269968, ENSG00000270024, ENSG00000270084, ENSG00000270136, ENSG00000270177, ENSG00000270259, ENSG00000270316, ENSG00000270332, ENSG00000270344, ENSG00000270419, ENSG00000270504, ENSG00000270562, ENSG00000270578, ENSG00000270673, ENSG00000270711, ENSG00000270729, ENSG00000270761,
ENSG00000270775, ENSG00000270876, ENSG00000270896, ENSG00000271040, ENSG00000271099, ENSG00000271119, ENSG00000271220, ENSG00000271343, ENSG00000271414, ENSG00000271538, ENSG00000271576, ENSG00000271600, ENSG00000271741, ENSG00000271784, ENSG00000271853, ENSG00000271855, ENSG00000271888, ENSG00000271918, ENSG00000271943, ENSG00000271991, ENSG00000272057, ENSG00000272081, ENSG00000272086, ENSG00000272104, ENSG00000272145,
ENSG00000272146, ENSG00000272162, ENSG00000272172, ENSG00000272192, ENSG00000272205, ENSG00000272269, ENSG00000272273, ENSG00000272277, ENSG00000272384, ENSG00000272410, ENSG00000272459, ENSG00000272476, ENSG00000272502, ENSG00000272523, ENSG00000272524, ENSG00000272556, ENSG00000272562, ENSG00000272617, ENSG00000272645, ENSG00000272647, ENSG00000272657, ENSG00000272662, ENSG00000272663, ENSG00000272677, ENSG00000272741,
ENSG00000272752, ENSG00000272822, ENSG00000272853, ENSG00000272869, ENSG00000272888, ENSG00000272894, ENSG00000272911, ENSG00000272916, ENSG00000272931, ENSG00000272980, ENSG00000273004, ENSG00000273015, ENSG00000273047, ENSG00000273049, ENSG00000273062, ENSG00000273066, ENSG00000273084, ENSG00000273106, ENSG00000273129, ENSG00000273155, ENSG00000273171, ENSG00000273179, ENSG00000273184, ENSG00000273189, ENSG00000273217,
ENSG00000273257, ENSG00000273269, ENSG00000273270, ENSG00000273272, ENSG00000273432, ENSG00000273537, ENSG00000273674, ENSG00000273724, ENSG00000273734, ENSG00000274086, ENSG00000274259, ENSG00000274322, ENSG00000274430, ENSG00000274760, ENSG00000274823, ENSG00000274922, ENSG00000275161, ENSG00000275198, ENSG00000275294, ENSG00000275515, ENSG00000275613, ENSG00000275646, ENSG00000275688, ENSG00000275919, ENSG00000275944,
ENSG00000276141, ENSG00000276185, ENSG00000276302, ENSG00000276470, ENSG00000276784, ENSG00000276805, ENSG00000277072, ENSG00000277108, ENSG00000277112, ENSG00000277444, ENSG00000277502, ENSG00000277782, ENSG00000277967, ENSG00000277981, ENSG00000278013, ENSG00000278050, ENSG00000278144, ENSG00000278217, ENSG00000278400, ENSG00000278752, ENSG00000278773, ENSG00000278862, ENSG00000278952, ENSG00000278953, ENSG00000278963,
ENSG00000278999, ENSG00000279001, ENSG00000279048, ENSG00000279063, ENSG00000279114, ENSG00000279126, ENSG00000279140, ENSG00000279164, ENSG00000279174, ENSG00000279212, ENSG00000279257, ENSG00000279259, ENSG00000279283, ENSG00000279320, ENSG00000279329, ENSG00000279344, ENSG00000279368, ENSG00000279407, ENSG00000279446, ENSG00000279447, ENSG00000279473, ENSG00000279488, ENSG00000279491, ENSG00000279539, ENSG00000279565,
ENSG00000279576, ENSG00000279584, ENSG00000279605, ENSG00000279613, ENSG00000279673, ENSG00000279690, ENSG00000279691, ENSG00000279692, ENSG00000279713, ENSG00000279742, ENSG00000279744, ENSG00000279799, ENSG00000279859, ENSG00000279865, ENSG00000279879, ENSG00000279901, ENSG00000279907, ENSG00000279964, ENSG00000280010, ENSG00000280057, ENSG00000280104, ENSG00000280129, ENSG00000280140, ENSG00000280151, ENSG00000280152,
ENSG00000280161, ENSG00000280211, ENSG00000280214, ENSG00000280233, ENSG00000280247, ENSG00000280277, ENSG00000280302, ENSG00000280303, ENSG00000280331, ENSG00000280347, ENSG00000280388, ENSG00000280417, ENSG00000280440, ENSG00000280530, ENSG00000280671, ENSG00000280734, ENSG00000280778, ENSG00000280890, ENSG00000280893, ENSG00000280987, ENSG00000281010, ENSG00000281162, ENSG00000281311, ENSG00000281348, ENSG00000281501,
ENSG00000281676, ENSG00000281938, ENSG00000282024, ENSG00000282278, ENSG00000282682, ENSG00000282804, ENSG00000282827, ENSG00000282870, ENSG00000282988, ENSG00000283023, ENSG00000283143, ENSG00000283151, ENSG00000283179, ENSG00000283189, ENSG00000283201, ENSG00000283208, ENSG00000283233, ENSG00000283263, ENSG00000283321, ENSG00000283352, ENSG00000283411, ENSG00000283430, ENSG00000283485, ENSG00000283515, ENSG00000283549,
ENSG00000283563, ENSG00000283580, ENSG00000283590, ENSG00000283623, ENSG00000283635, ENTPD1-AS1, ENTPD2, ENTPD5, ENTPD6, ENTPD8, ENTR1, ENTREP3, ENY2, EOLA1, EOLA1-DT, EOLA2, EOLA2-DT, EP300, EP400P1, EPAS1, EPB41, EPB41L1, EPB41L2, EPB41L3, EPB41L5,
EPB42, EPC1, EPC1-AS1, EPC2, EPCAM, EPCIP-AS1, EPG5, EPHA2, EPHA4, EPHB4, EPHX1, EPM2AIP1, EPN1, EPN2, EPOR, EPPK1, EPRS1, EPS15, EPS15-AS1, EPS15L1, EPS8, EPS8L2, EPS8L3, EPSTI1, ERAL1,
ERAP1, ERBB2, ERBB3, ERBB4, ERBIN, ERC1, ERCC1, ERCC2, ERCC3, ERCC4, ERCC6, ERCC6L2, ERCC6L2-AS1, ERCC8, ERF, ERG, ERG28, ERGIC1, ERGIC2, ERH, ERI1, ERI2, ERI3, ERICH1, ERLEC1,
ERLIN1, ERMAP, ERMARD, ERN1, ERO1B, ERP29, ERP44, ERRFI1, ERV3-1, ERVE-5, ERVK3-1, ESCO1, ESCO2, ESD, ESF1, ESM1, ESPL1, ESPN, ESRRA, ESS2, ESYT1, ESYT2, ETF1, ETFA, ETFB,
ETFDH, ETFRF1, ETHE1, ETNK1, ETNK1-DT, ETNK2, ETNPPL, ETS2, ETV1, ETV2, ETV4, ETV5, ETV6, EVA1B, EVA1C, EVC, EVI2B, EVI5, EVL, EWSR1, EXD1, EXD2, EXD3, EXO1, EXOC1,
EXOC2, EXOC3, EXOC3L4, EXOC4, EXOC5, EXOC6B, EXOC7, EXOC8, EXOG, EXOSC1, EXOSC10, EXOSC2, EXOSC3, EXOSC4, EXOSC5, EXOSC6, EXOSC7, EXOSC8, EXOSC9, EXPH5, EXT1, EXT2, EXTL2, EXTL3, EXTL3-AS1,
EYS, EZH2, EZR, EZR-AS1, F11R, F12, F2, F5, F7, F8, FA2H, FAAH, FAAP100, FAAP20, FABP1, FABP4, FABP5P3, FABP5P5, FADD, FADS1, FADS2, FAF1, FAF2, FAH, FAHD1,
FAHD2A, FAIM, FAM107B, FAM110A, FAM114A1, FAM114A2, FAM117A, FAM120A, FAM120AOS, FAM120B, FAM131A, FAM131B-AS2, FAM133GP, FAM135A, FAM13A, FAM13B, FAM13C, FAM149B1, FAM161B, FAM162A, FAM162B, FAM167A, FAM168A, FAM168B, FAM171A1,
FAM178B, FAM184A, FAM193A, FAM193B, FAM20A, FAM20B, FAM20C, FAM216A, FAM217B, FAM219A, FAM219B, FAM21EP, FAM220A, FAM222A, FAM222B, FAM227B, FAM228B, FAM229B, FAM234A, FAM234B, FAM239A, FAM241A, FAM3A, FAM3C, FAM47E,
FAM47E-STBD1, FAM76A, FAM76B, FAM86C1P, FAM86C2P, FAM86FP, FAM86KP, FAM89A, FAM8A1, FAM91A1, FAN1, FANCA, FANCB, FANCI, FANCL, FANCM, FARP1, FARP2, FARS2, FARSA, FARSB, FAS, FASN, FASTK, FASTKD1,
FASTKD2, FASTKD3, FASTKD4, FASTKD5, FAT1, FAU, FAUP4, FAXDC2, FBF1, FBH1, FBL, FBLN1, FBN2, FBN3, FBP1, FBRS, FBRSL1, FBXL12, FBXL13, FBXL17, FBXL18, FBXL19, FBXL19-AS1, FBXL20, FBXL5,
FBXL6, FBXL8, FBXL9P, FBXO11, FBXO16, FBXO17, FBXO21, FBXO22, FBXO24, FBXO28, FBXO31, FBXO32, FBXO33, FBXO34, FBXO34-AS1, FBXO36, FBXO38, FBXO4, FBXO42, FBXO46, FBXO48, FBXO5, FBXO7, FBXO9, FBXW11,
FBXW2, FBXW4, FBXW5, FBXW7, FBXW8, FBXW9, FCER2, FCF1, FCGRT, FCHO1, FCHO2, FCHSD2, FCRLA, FCRLB, FCSK, FDFT1, FDPS, FDX2, FDXACB1, FDXR, FEM1B, FEN1, FER, FERMT2, FERMT3,
FFAR3, FGA, FGD1, FGD3, FGD4, FGD5-AS1, FGD6, FGF11, FGF20, FGFR1, FGFR1OP2, FGFR2, FGFR3, FGFR4, FGFRL1, FGG, FGGY, FH, FHAD1, FHIP1B, FHIP2A, FHIP2B, FHL1, FHL1P1, FHL2,
FHL3, FIBP, FICD, FIG4, FIGN, FIGNL1, FILIP1, FILIP1L, FIP1L1, FIS1, FIZ1, FKBP14, FKBP15, FKBP1A, FKBP1B, FKBP2, FKBP3, FKBP4, FKBP5, FKBP8, FKBP9, FKRP, FKTN, FKTN-AS1, FLACC1,
FLAD1, FLCN, FLII, FLJ30679, FLJ38576, FLNA, FLNB, FLOT1, FLT3LG, FLVCR1, FLVCR1-DT, FLYWCH1, FLYWCH2, FMC1, FMC1-LUC7L2, FMNL1, FMNL2, FMNL3, FMO4, FMO5, FMR1, FMR1-AS1, FN1, FN3KRP, FNBP1,
FNBP1L, FNBP4, FNDC11, FNDC3A, FNDC3B, FNDC4, FNIP1, FNIP2, FNTA, FNTB, FO704657.1, FOCAD, FOCAD-AS1, FOS, FOSB, FOSL1, FOSL2, FOSL2-AS1, FOXA1, FOXA2, FOXA3, FOXF2, FOXJ2, FOXJ3, FOXK2,
FOXL2, FOXL2NB, FOXM1, FOXN2, FOXN3, FOXN3-AS1, FOXO1, FOXO3, FOXO4, FOXP1, FOXP4, FOXP4-AS1, FOXQ1, FOXRED1, FOXRED2, FPGS, FRA10AC1, FRAS1, FRAT1, FRAT2, FRG1, FRG1-DT, FRG1CP, FRG1HP, FRMD3-AS1,
FRMD4A, FRMD4B, FRMD8, FRRS1, FRS2, FRS3, FRYL, FRZB, FSAF1, FSCN1, FSD1, FSD1L, FSIP1, FST, FSTL3, FTCD, FTCD-AS1, FTH1, FTL, FTO, FTSJ3, FUBP3, FUCA1, FUCA2, FUNDC2,
FUS, FUT1, FUT3, FUT5, FUZ, FXR1, FXYD2, FXYD6-AS1, FYN, FYRD1, FYTTD1, FZD1, FZD4, FZD4-DT, FZD7, G2E3, G3BP1, G3BP2, G6PC3, G6PD, GAA, GAB1, GAB2, GAB3, GABARAP,
GABARAPL1, GABARAPL2, GABBR1, GABPA, GABPB1, GABPB2, GABRE, GAD1, GADD45A, GADD45B, GADD45GIP1, GADL1, GAL3ST4, GALE, GALK1, GALK2, GALNS, GALNT10, GALNT11, GALNT2, GALNT4, GALNT7, GALNT7-DT, GAMT, GAN,
GANAB, GANC, GAPDH, GAPDHP58, GAPVD1, GAR1, GAR1-DT, GAREM1, GARRE1, GARS1, GART, GAS2, GAS2L1, GAS5, GAS7, GATA1, GATA2, GATA6-AS1, GATAD1, GATAD2A, GATAD2B, GATB, GATC, GATD1, GATD1-DT,
GATM, GBA1, GBA1LP, GBA2, GBE1, GBP1, GBP1P1, GBP2, GBP3, GBP5, GCC1, GCC2-AS1, GCFC2, GCHFR, GCLC, GCN1, GCNT1, GCNT2, GCSAML, GDAP1, GDAP2, GDE1, GDF11, GDF15, GDF2,
GDF5, GDI2, GDPD5, GEMIN2, GEMIN5, GEMIN6, GEMIN7, GEMIN8, GEN1, GET1, GET4, GFER, GFI1, GFI1B, GFM1, GFM2, GFOD2, GFOD3P, GFPT1, GFPT2, GFUS, GGA1, GGA2, GGA3, GGACT,
GGCT, GGCX, GGH, GGNBP2, GGPS1, GGT7, GHET1, GHITM, GID8, GIGYF2, GIHCG, GIN1, GINM1, GINS1, GINS2, GINS3, GINS4, GIT1, GJB1, GJC2, GK5, GLA, GLB1, GLB1L, GLCE,
GLDC, GLE1, GLG1, GLI4, GLIPR1, GLIS2, GLMN, GLMP, GLO1, GLOD4, GLRX, GLRX5, GLS, GLS2, GLT8D1, GLT8D2, GLTC1, GLTP, GLTPD2, GLUD1, GLUD1P2, GLUD1P3, GLUL, GLYCTK, GLYR1,
GMCL1, GMDS, GMDS-DT, GMEB2, GMFB, GMFG, GMNN, GMPPA, GMPR2, GNA11, GNA13, GNA15-DT, GNAI2, GNAI3, GNAL, GNAQ, GNAS, GNAT1, GNB1, GNB1L, GNB2, GNB3, GNB4, GNB5, GNG4,
GNG5, GNG7, GNL1, GNL2, GNL3, GNPAT, GNPDA1, GNPDA2, GNPTG, GNRHR2, GOLGA1, GOLGA2, GOLGA4, GOLGA5, GOLGA7, GOLGB1, GOLPH3, GOLPH3L, GOLT1A, GOLT1B, GON4L, GOPC, GORAB, GORAB-AS1, GORASP1,
GORASP2, GOSR1, GOSR2, GOT1, GOT1-DT, GOT2, GP6, GPAA1, GPALPP1, GPAM, GPANK1, GPAT3, GPAT4, GPATCH11, GPATCH2L, GPATCH3, GPATCH4, GPATCH8, GPBP1, GPBP1L1, GPCPD1, GPD1, GPD2, GPHA2, GPHN,
GPHRA, GPHRB, GPI, GPN1, GPN2, GPN3, GPNMB, GPR107, GPR108, GPR119, GPR137, GPR146, GPR155, GPR157, GPR160, GPR176, GPR176-DT, GPR180, GPR199P, GPR3, GPR35, GPR85, GPRC5C, GPRC5D-AS1, GPRIN3,
GPSM2, GPSM3, GPT2, GPX1, GPX3, GPX4, GPX8, GRAMD1A, GRAMD2B, GRAP2, GRB14, GRB2, GREB1, GREB1L, GREB1L-AS1, GREB1L-DT, GRHL1, GRHL3, GRHPR, GRIN3B, GRIP2, GRIPAP1, GRK4, GRK6, GRN,
GRPEL1, GRPEL2, GRSF1, GRTP1, GRWD1, GSDMA, GSDMC, GSDMD, GSDME, GSE1, GSEC, GSK3A, GSK3B, GSK3B-DT, GSKIP, GSN, GSPT1, GSR, GSTA4, GSTCD, GSTK1, GSTM3, GSTO1, GSTO2, GSTP1,
GTF2A1, GTF2A1-AS1, GTF2A2, GTF2B, GTF2E2, GTF2F1, GTF2H1, GTF2H3, GTF2H4, GTF2H5, GTF2I, GTF2IP12, GTF2IP4, GTF2IRD1P1, GTF3A, GTF3C1, GTF3C2, GTF3C2-AS2, GTF3C3, GTF3C5, GTF3C6, GTPBP1, GTPBP2, GTPBP3, GTPBP4,
GTPBP6, GTPBP8, GTSE1-DT, GTSF1, GUCD1, GUF1, GUK1, GULP1, GUSB, GUSBP1, GUSBP11, GUSBP5, GXYLT1, GXYLT2, GYG1, GYPA, GYPB, GYPE, GYS1, GZF1, H1-10, H1-2, H1-4, H1-5, H2AC11,
H2AC12, H2AC13, H2AC14, H2AC15, H2AC17, H2AC20, H2AC21, H2AC25, H2AC4, H2AC6, H2AC7, H2AC8, H2AX, H2AZ1, H2AZ2, H2AZ2-DT, H2BC11, H2BC12, H2BC13, H2BC14, H2BC15, H2BC17, H2BC21, H2BC26, H2BC3,
H2BC4, H2BC5, H2BC7, H2BC8, H2BC9, H3-3A, H3-3B, H3C10, H3C12, H3C13, H3C4, H3C9P, H4C1, H4C11, H4C12, H4C16, H4C2, H4C3, H4C4, H4C8, H4C9, H6PD, HAAO, HACD2, HACE1,
HACL1, HACL2, HAGH, HAGHL, HAL, HAMP, HAPSTR1, HARS1, HARS2, HAS2-AS1, HAS3, HASPIN, HAUS1, HAUS2, HAUS3, HAUS4, HAUS5, HAUS5-DT, HAUS6, HAVCR2, HAX1, HBE1, HBEGF, HBG2, HBP1,
HBS1L, HCCS, HCCS-DT, HCFC1, HCFC1R1, HCFC2, HCG11, HCG20, HCG25, HCG27, HCP5, HDAC1, HDAC11, HDAC11-AS1, HDAC3, HDAC4, HDAC4-AS1, HDAC5, HDAC6, HDAC7, HDAC9, HDDC2, HDDC3, HDGF, HDHD2,
HDLBP, HEATR1, HEATR5A, HEATR5A-DT, HEATR5B, HEATR6, HEBP2, HECA, HECTD1, HECTD2, HECW2-AS1, HEG1, HELQ, HELZ, HEMGN, HEMK2, HEPACAM2, HEPH, HERC1, HERC3, HERC4, HERPUD1, HERPUD2, HERPUD2-AS1, HES1,
HES4, HES6, HEXA, HEXA-AS1, HEXB, HEXD, HEXIM1, HEXIM2, HEY2, HEY2-AS1, HFM1, HGD, HGFAC, HGH1, HGS, HHEX, HIBADH, HIC2, HIF1A, HIF1AN, HIF3A, HIKESHI, HILPDA, HILPDA-AS1, HINFP,
HINT1, HINT2, HIPK1, HIPK1-AS1, HIPK2, HIPK3, HIRA, HIRIP3, HISLA, HIST1H3B, HIST1H3C, HIVEP1, HIVEP2, HJURP, HK1, HK2-DT, HKDC1, HLA-A, HLA-DMA, HLA-DRB1, HLA-E, HLCS, HLF, HLTF-AS1, HM13,
HM13-AS1, HMBOX1, HMBS, HMCES, HMG20A, HMG20B, HMGA1, HMGA2, HMGA2-AS1, HMGB1, HMGB2, HMGB3P22, HMGCL, HMGCR, HMGCS1, HMGN1, HMGN1P32, HMGN2, HMGN3, HMGN4, HMGXB3, HMMR, HMOX1, HMOX2, HMSD,
HMX3, HNF1A, HNF4A, HNF4A-AS1, HNMT, HNRNPA0, HNRNPA1, HNRNPA2B1, HNRNPA3, HNRNPAB, HNRNPC, HNRNPD, HNRNPDL, HNRNPF, HNRNPH1, HNRNPH2, HNRNPH3, HNRNPK, HNRNPL, HNRNPLL, HNRNPM, HNRNPU, HNRNPUL1, HNRNPUL2, HNRNPUL2-BSCL2,
HOMER1, HOMER2, HOMER3, HOMEZ, HOOK1, HOOK2, HOOK3, HOPX, HOXA4, HOXA5, HOXB-AS1, HOXB2, HOXB9, HOXC10, HOXC13-AS, HP, HP1BP3, HPCAL1, HPD, HPN, HPR, HPS1, HPS4, HPS5, HPS6,
HRAS, HRC, HRH1, HS1BP3-IT1, HS2ST1, HS3ST3B1, HS6ST1, HSBP1, HSD17B1-AS1, HSD17B10, HSD17B11, HSD17B12, HSD17B14, HSD17B4, HSD17B6, HSD17B7, HSD17B7P2, HSD17B8, HSD52, HSDL2, HSF1, HSF2, HSF2BP, HSF4, HSP90AA1,
HSP90AB1, HSP90B1, HSPA12A, HSPA13, HSPA14, HSPA1A, HSPA1B, HSPA1L, HSPA4, HSPA4L, HSPA5, HSPA5-DT, HSPA8, HSPA9, HSPB9, HSPBAP1, HSPBP1, HSPD1, HSPE1, HSPE1-MOB4, HSPG2, HSPH1, HTATIP2, HTATSF1, HTD2,
HTR1D, HTR3E, HTR5A, HTR7, HTRA2, HTT, HTT-AS, HUS1, HUWE1, HVCN1, HYAL1, HYAL2, HYAL3, HYCC1, HYCC2, HYI, HYI-AS1, HYLS1, HYOU1, HYPK, IARS1, IBA57, IBA57-DT, IBTK, ICAM1,
ICAM2, ICAM3, ICAM4, ICE1, ICMT, ICMT-DT, ID1, ID2, ID2-AS1, ID3, IDE, IDH1, IDH1-AS1, IDH3A, IDH3B, IDI1, IDS, IDUA, IER2, IER3, IER3IP1, IER5, IER5L, IFFO2, IFI16,
IFI30, IFITM2, IFNAR1, IFNGR1, IFNGR2, IFRD1, IFT122, IFT172, IFT22, IFT25, IFT38, IFT46, IFT52, IFT56, IFT70A, IFT74, IFT80, IFT81, IFT88, IGBP1, IGDCC3, IGDCC4, IGF1, IGF1R, IGF2,
IGF2-AS, IGF2BP2, IGF2BP3, IGF2R, IGFALS, IGFBP1, IGFBP4, IGFL2, IGFLR1, IGHMBP2, IGLV6-57, IGSF8, IK, IKBIP, IKBKB, IKBKB-DT, IKBKE, IKBKG, IKZF4, IKZF5, IL11RA, IL13RA1, IL17RA, IL17RB, IL17RC,
IL18RAP, IL1B, IL1R1, IL1RAP, IL23A, IL27RA, IL31RA, IL33R, IL3RA, IL40, IL4I1, IL6, IL6R, IL6ST, ILF2, ILF3, ILF3-DT, ILK, ILKAP, ILRUN, ILRUN-AS1, IMMP1L, IMMP2L, IMMT, IMP3,
IMP4, IMPA1, IMPA2, IMPDH1, IMPDH2, INAFM1, INAVA, INCENP, INF2, ING1, ING2, ING2-DT, ING3, ING4, ING5, INHA, INHBA, INHBE, INIP, INKA2, INKA2-AS1, INO80, INO80B, INO80B-WBP1, INO80C,
INO80D, INO80E, INPP1, INPP4A, INPP4B, INPP5A, INPP5B, INPP5E, INPP5K, INPPL1, INSIG1, INSIG1-DT, INSIG2, INTS1, INTS10, INTS11, INTS12, INTS13, INTS14, INTS15, INTS2, INTS3, INTS4, INTS5, INTS6

Factor: CEBPD (CCAAT enhancer binding protein delta)
